Set: MP_ABNORMAL_INTERNAL_CAROTID_ARTERY_MORPHOLOGY
Species: Mus musculus
Database: MSigDB 2026.2.Mm, Mammalian Phenotype Ontology
Description: any structural anomaly of the terminal branch of the left or right common carotid artery which supplies oxygenated blood to the brain and eyes
Exact source: MP:0012730

Members (15):
- Kctd10 (potassium channel tetramerisation domain containing 10)
- Rala (Ras like proto-oncogene A)
- Rpgrip1l (Rpgrip1-like)
- Psph (phosphoserine phosphatase)
- Crim1 (cysteine rich transmembrane BMP regulator 1)
- Otulin (OTU deubiquitinase with linear linkage specificity)
- Setd5 (SET domain containing 5)
- Sh3pxd2a (SH3 and PX domains 2A)
- Pth1r (parathyroid hormone 1 receptor)
- Dll4 (delta like canonical Notch ligand 4)
- Hoxa1 (homeobox A1)
- Foxo1 (forkhead box O1)
- B9d2 (B9 protein domain 2)
- Chtop (chromatin target of PRMT1)
- Morc2a (microrchidia 2A)
